# MP_BRACHYDACTYLY

Organism: Mus musculus
Source: MSigDB 2026.2.Mm, Mammalian Phenotype Ontology

abnormally short digits

Members (33):
- Acan (aggrecan)
- Adamts17 (ADAM metallopeptidase with thrombospondin type 1 motif 17)
- B3glct (beta-3-glucosyltransferase)
- Bmpr1b (bone morphogenetic protein receptor, type 1B)
- Chuk (conserved helix-loop-helix ubiquitous kinase)
- Col2a1 (collagen, type II, alpha 1)
- Dlx5 (distal-less homeobox 5)
- Dlx6 (distal-less homeobox 6)
- Dnase1l2 (deoxyribonuclease 1-like 2)
- Evx2 (even-skipped homeobox 2)
- Furin (furin, paired basic amino acid cleaving enzyme)
- Gas1 (growth arrest specific 1)
- Gdf5 (growth differentiation factor 5)
- Gkn2 (gastrokine 2)
- Hoxa13 (homeobox A13)
- Hoxd12 (homeobox D12)
- Hoxd13 (homeobox D13)
- Lrp4 (low density lipoprotein receptor-related protein 4)
- Mecom (MDS1 and EVI1 complex locus)
- Mogs (mannosyl-oligosaccharide glucosidase)
- Nipbl (NIPBL cohesin loading factor)
- Npr2 (natriuretic peptide receptor 2)
- Nsdhl (NAD(P) dependent steroid dehydrogenase-like)
- Pitx1 (paired-like homeodomain transcription factor 1)
- Porcn (porcupine O-acyltransferase)
- Prickle1 (prickle planar cell polarity protein 1)
- Prkar1a (protein kinase, cAMP dependent regulatory, type I, alpha)
- Rdh10 (retinol dehydrogenase 10 (all-trans))
- Ror2 (receptor tyrosine kinase-like orphan receptor 2)
- Sfrp2 (secreted frizzled-related protein 2)
- Shh (sonic hedgehog signaling molecule)
- Spry4 (sprouty RTK signaling antagonist 4)
- Tbx4 (T-box 4)

Exact source: MP:0002544
